# T Regulatory Cell (id:594)

Organism: Homo sapiens
Source: Enrichr library HuBMAP ASCT plus B augmented w RNAseq Coexpression
Set type: marker genes of a cell type
Resource: https://hubmapconsortium.github.io/ccf-asct-reporter/

Genes (101):
TRBC1, CD3G, TRBV4-2, TRAV12-2, TRAV2, TRAV8-4, TBX21, TRAT1, TRAV9-2, CD40LG, TRBV2, SLAMF6, TRBV15, TRBV5-4, FASLG, IL2RB, TRAV8-3, TRAV23DV6, CD48, TRBV29-1, TRBV9, TRAV10, TRAV38-2DV8, CD6, TRBV7-9,
GZMA, CCR7, GZMK, CD96, TRAV26-1, CTLA4, CD5, TRAV16, TRAV12-1, IL2RG, TRBV7-6, TRAV24, ICOS, CD3E, CD2, TRBV6-2, TRBV7-2, GPR171, TRBV5-1, TRBV4-1, TRAV20, TNFSF8, TRAV29DV5, CD3D, TRBV19,
TRAV4, TRAV13-2, TRBV6-5, TRAV41, TRAV14DV4, TRAV36DV7, PRF1, KLRB1, GZMB, TRAV3, TRAV22, TRAV5, CD247, GZMH, TRBV27, TRAV17, TRAV12-3, ZAP70, TRBV6-6, TRAV25, TRAV6, SH2D1A, LTB, TRBV20-1, TRBV10-3,
FOXP3, TIGIT, SIRPG, PYHIN1, CXCR3, TRBV7-8, UBASH3A, TRAV19, IL2RA, TRAV13-1, TRAV27, TRAV8-6, TRBV18, TRBV3-1, TRAC, SLAMF1, TRAV8-1, TRBV6-1, TRAV8-2, IFNG, TRBV5-6, ITK, TRAV21, TRAV1-2, P2RY10,
CD28
